Organism: Macaca mulatta
Source: Gene Ontology annotations
Aspect: biological process
Evidence codes: IBA biological aspect of ancestor; IEA electronic annotation

Genes annotated directly (9):
- PEX11G (peroxisomal biogenesis factor 11 gamma): involved in, IEA; IBA
- PEX11B (peroxisomal biogenesis factor 11 beta): involved in, IEA; IBA
- OPA1 (OPA1 mitochondrial dynamin like GTPase): involved in, IBA
- PEX11A (peroxisomal biogenesis factor 11 alpha): involved in, IBA; IEA
- SEC16B (SEC16 homolog B, endoplasmic reticulum export factor): involved in, IEA
- MFF: involved in, IEA
- FIS1: involved in, IBA; IEA
- ACOT8 (acyl-CoA thioesterase 8): involved in, IEA
- DNM1L (dynamin 1 like): involved in, IEA; IBA

GO term: peroxisome fission
The division of a mature peroxisome within a cell to form two or more separate peroxisome compartments.
Identifier: GO:0016559
Synonyms: peroxisome division; peroxisome proliferation
Parent terms: is a organelle fission; part of peroxisome organization
